Relations of Homo sapiens RPS6KA1 in curated interaction databases, through Pathway Commons

RPS6KA1 interacts with ACACA (IntAct/BioGRID) [PMID 23455922, 32707033]; AGPAT1 (BioGRID) [PMID 31678930]; AKAP7 (BioGRID) [PMID 36736316]; AKAP8 (IntAct) [PMID 22130794]; AKT1 (BioGRID) [PMID 31678930]; ALG5 (BioGRID) [PMID 31678930]; AMHR2 (BioGRID) [PMID 33961781]; AP2A2 (BioGRID) [PMID 31678930]; AP2M1 (BioGRID) [PMID 31678930]; AP3M1 (BioGRID) [PMID 31678930]; AP4B1 (BioGRID) [PMID 31678930]; AR (BioGRID) [PMID 32814769]; ARAF (BioGRID) [PMID 31678930]; ARHGEF11 (BioGRID) [PMID 30726710]; ARHGEF12 (BioGRID) [PMID 30726710]; ATM (BioGRID) [PMID 12562765]; ATP12A (IntAct/BioGRID) [PMID 32707033]; ATXN3 (IntAct/BioGRID) [PMID 21900206]; BAD (BioGRID/HPRD) [PMID 10949026, 11500364]; BASP1 (IntAct/BioGRID) [PMID 32707033]; BCAR1 (BioGRID) [PMID 36736316]; CAPN1 (BioGRID) [PMID 22863883]; CARHSP1 (BioGRID) [PMID 15910284]; CASP7 (BioGRID) [PMID 22863883]; CCT4 (IntAct/BioGRID) [PMID 21900206].
RPS6KA1 interacts with CDC37 (IntAct/BioGRID) [PMID 24189400, 31980649, 33961781, 35271311]; CDC45 (BioGRID) [PMID 31678930]; CDKN1B (IntAct/DIP/BioGRID) [PMID 19470470]; CEBPB (HPRD) [PMID 10635333]; CFAP141 (BioGRID) [PMID 33961781]; CFL1 (IntAct/BioGRID) [PMID 21900206]; CFTR (IntAct) [PMID 36012204]; CNDP2 (BioGRID) [PMID 22863883]; COPG1 (BioGRID) [PMID 31678930]; CREB1 (IntAct/BioGRID/HPRD) [PMID 9687510, 16282323, 21832046]; CREBBP (BioGRID/HPRD) [PMID 8756728, 12540838, 15929978]; CSNK2B (IntAct/BioGRID) [PMID 23455922, 31980649, 32707033, 33961781]; CTBP1 (BioGRID) [PMID 36688959]; CTTN (BioGRID) [PMID 33961781]; DDAH2 (IntAct/BioGRID) [PMID 21900206]; DDX50 (BioGRID) [PMID 31678930]; DEPTOR (BioGRID) [PMID 22017876]; DGCR2 (IntAct/BioGRID) [PMID 31980649]; DHX40 (BioGRID) [PMID 31678930]; DLC1 (BioGRID) [PMID 16338927]; DLG4 (BioGRID) [PMID 30726710]; DNAJC11 (BioGRID) [PMID 31678930]; DOCK4 (BioGRID) [PMID 31678930]; DTNA (BioGRID) [PMID 31678930]; EEF1D (HPRD) [PMID 9353277].
RPS6KA1 interacts with EEF2 (BioGRID) [PMID 22863883]; EEF2K (IntAct/BioGRID/HPRD) [PMID 11500364]; EGFR (BioGRID) [PMID 35384245]; EIF4B (IntAct) [PMID 16763566]; EIF4H (BioGRID) [PMID 22863883]; ENAH (IntAct) [PMID 21423205]; ERBIN (BioGRID) [PMID 30726710]; ESR1 (BioGRID/HPRD) [PMID 9528769, 12093745]; ETV1 (HPRD) [PMID 12213813]; FAM136A (IntAct/BioGRID) [PMID 28514442]; FGFR1 (BIND/IntAct/BioGRID/HPRD) [PMID 15117958, 19261810, 35384245]; FGFR2 (IntAct/BioGRID) [PMID 28514442, 35384245]; FGFR4 (IntAct/BioGRID) [PMID 35384245]; FLOT2 (BioGRID) [PMID 31678930]; FOS (HPRD) [PMID 8248197]; FRK (IntAct/BioGRID) [PMID 32707033]; FRS2 (BioGRID) [PMID 31678930]; FYN (IntAct/BioGRID) [PMID 28514442, 33961781]; GBP2 (IntAct/BioGRID) [PMID 21900206, 22863883]; GBP6 (BioGRID) [PMID 36736316]; GCLM (BioGRID) [PMID 31678930]; GGA2 (BioGRID) [PMID 31076515]; GINS2 (BioGRID) [PMID 22863883]; GMFB (HPRD) [PMID 9030586]; GNS (BioGRID) [PMID 22863883].
RPS6KA1 interacts with GOPC (BioGRID) [PMID 30726710, 31678930, 36736316]; GORASP1 (BioGRID) [PMID 30726710]; GORASP2 (BioGRID) [PMID 30726710]; GRB2 (HPRD) [PMID 8630373]; GRID2IP (BioGRID) [PMID 30726710]; GRN (IntAct/BioGRID) [PMID 23455922]; GSK3B (BioGRID) [PMID 19470470]; GSR (BioGRID) [PMID 22863883]; HDAC2 (BioGRID) [PMID 30737378]; HMGB2 (BioGRID) [PMID 36736316]; HRAS (BioGRID) [PMID 30442766]; HSP90AA1 (IntAct/BioGRID) [PMID 22939624, 23455922, 31980649]; HSP90AB1 (IntAct/BioGRID) [PMID 22939624, 23455922, 31980649]; HSP90AB2P (IntAct/BioGRID) [PMID 31980649]; HSPA1A (BioGRID) [PMID 31980649]; HSPA1B (BioGRID) [PMID 31980649]; HSPA5 (IntAct/BioGRID) [PMID 31980649]; HSPA6 (IntAct/BioGRID) [PMID 31980649]; HSPA7 (BioGRID) [PMID 31980649]; HSPA8 (IntAct/BioGRID) [PMID 31980649]; HTRA1 (BioGRID) [PMID 30726710]; ICMT (BioGRID) [PMID 31678930]; IL17RA (IntAct/BioGRID) [PMID 28514442]; ILKAP (BioGRID) [PMID 26344197]; INF2 (BioGRID) [PMID 31678930].
RPS6KA1 interacts with INS (BioGRID) [PMID 32457219]; IRGC (IntAct/BioGRID) [PMID 28514442, 33961781]; ITGB1 (BIND) [PMID 15117958]; KAT7 (BioGRID) [PMID 31678930]; KRAS (BioGRID) [PMID 30442766, 34079125]; KYNU (BioGRID) [PMID 22863883]; L1CAM (BIND/HPRD) [PMID 8663493]; LAGE3 (BioGRID) [PMID 31678930]; LDHA (BioGRID) [PMID 22863883]; LDHB (BioGRID) [PMID 22863883]; LIMK2 (BioGRID) [PMID 30726710]; LMF2 (BioGRID) [PMID 31678930]; LNX1 (BioGRID) [PMID 30726710]; LTN1 (BioGRID) [PMID 29540532, 31678930]; MAGI1 (BioGRID/HPRD) [PMID 16217014, 30726710, 30944250]; MAGI2 (BioGRID) [PMID 30726710]; MAGI3 (BioGRID) [PMID 30726710]; MAP2K7 (BioGRID) [PMID 31678930]; MAPK1 (IntAct/BioGRID/HPRD) [PMID 9915826, 10922375, 12594221, 12832467, 16039586, 23455922 and 7 more]; MAPK13 (IntAct/BioGRID) [PMID 32707033]; MAPK3 (IntAct/BioGRID/HPRD) [PMID 12832467, 31980649, 32707033]; MAPT (IntAct/BioGRID) [PMID 17512525]; MAST1 (BioGRID) [PMID 30726710]; MAST2 (BioGRID) [PMID 30726710]; MASTL (IntAct/BioGRID) [PMID 23455922].
RPS6KA1 interacts with MDM2 (BioGRID) [PMID 36612117]; METTL1 (HPRD) [PMID 15861136]; MISP (IntAct/BioGRID) [PMID 28514442, 33961781]; MITF (HPRD) [PMID 10673502]; MORC3 (BioGRID) [PMID 31678930]; MPP1 (IntAct/BioGRID) [PMID 21900206]; MTOR (HPRD) [PMID 15905173]; MTPAP (BioGRID) [PMID 31678930]; MVD (BioGRID) [PMID 22863883]; MXD1 (IntAct/DIP/BioGRID) [PMID 18451027]; NCAPG2 (BioGRID) [PMID 31678930]; NCLN (BioGRID) [PMID 31678930]; NDFIP1 (IntAct/BioGRID) [PMID 32707033]; NFKBIA (BioGRID/HPRD) [PMID 9214631, 9261139, 9914500]; NHERF2 (BioGRID) [PMID 30726710]; NPEPPS (BioGRID) [PMID 22863883]; NR4A1 (HPRD) [PMID 16223362]; NR4A2 (HPRD) [PMID 16223362]; NR4A3 (HPRD) [PMID 16223362]; NRAS (BioGRID) [PMID 30442766]; NTRK1 (BioGRID) [PMID 25921289]; ORC5 (BioGRID) [PMID 31678930]; PAPOLG (BioGRID) [PMID 33961781]; PARD3B (BioGRID) [PMID 30726710]; PDCD4 (BioGRID) [PMID 22586265].
RPS6KA1 interacts with PDPK1 (HPRD) [PMID 10480933]; PDZD7 (BioGRID) [PMID 30726710]; PDZK1 (BioGRID) [PMID 30726710]; PDZRN3 (BioGRID) [PMID 30726710]; PDZRN4 (BioGRID) [PMID 30726710]; PEPD (BioGRID) [PMID 22863883]; PGD (BioGRID) [PMID 22863883]; PHAX (IntAct/BioGRID) [PMID 21900206]; PHKG1 (BioGRID) [PMID 33961781]; PICALM (BioGRID) [PMID 36736316]; PKN2 (IntAct) [PMID 25513777]; PLEKHA4 (BioGRID) [PMID 31091453]; POLDIP3 (BioGRID) [PMID 25049393]; PPM1F (BioGRID) [PMID 31678930]; PPM1G (IntAct/BioGRID) [PMID 21900206]; PPP1R3A (HPRD) [PMID 10648825]; PPP1R9A (BioGRID) [PMID 30726710]; PRKN (BioGRID) [PMID 35256949, 35509820]; PTPN3 (BioGRID) [PMID 28675297, 30726710]; RAB27A (BioGRID) [PMID 33961781]; RAB4A (BioGRID) [PMID 33961781]; RAD21 (BioGRID) [PMID 31678930]; RPS6 (IntAct) [PMID 21423205]; RPS6KA2 (IntAct/BioGRID) [PMID 23455922, 31980649, 32707033, 33961781]; RPS6KA3 (IntAct/BioGRID) [PMID 23455922, 31980649, 32707033, 33961781, 35271311].
RPS6KA1 interacts with RPS6KA4 (BioGRID) [PMID 35271311]; RPTOR (BioGRID) [PMID 18722121]; S100A1 (IntAct) [PMID 31837246]; S100A2 (IntAct) [PMID 31837246]; S100A4 (IntAct) [PMID 31837246]; S100A6 (IntAct) [PMID 31837246]; S100B (IntAct) [PMID 31837246]; S100P (IntAct) [PMID 31837246]; SCLT1 (IntAct/BioGRID) [PMID 26638075]; SCRIB (IntAct) [PMID 29144123, 30126976]; SHANK3 (BioGRID) [PMID 30726710]; SHROOM2 (BioGRID) [PMID 30726710]; SLC16A1 (BioGRID) [PMID 31678930]; SNTA1 (BioGRID) [PMID 30726710]; SNTB1 (BioGRID) [PMID 30726710]; SNTB2 (BioGRID) [PMID 31678930, 36736316]; SNTG2 (BioGRID) [PMID 30726710]; SNX27 (BioGRID) [PMID 30726710]; SRF (HPRD) [PMID 10753652]; SRSF5 (IntAct/BioGRID) [PMID 21900206]; STAT3 (BioGRID) [PMID 12562765]; SYK (HPRD) [PMID 9218456]; SYNJ2BP (BioGRID) [PMID 30726710]; TAMALIN (BioGRID) [PMID 30726710]; TAP1 (BioGRID) [PMID 31678930].
RPS6KA1 interacts with TELO2 (BioGRID) [PMID 31678930]; TIPARP (BioGRID) [PMID 35439318]; TLK2 (IntAct/BioGRID) [PMID 23455922]; TMEM97 (BioGRID) [PMID 31678930]; TOB1 (BioGRID) [PMID 11260258]; TOB2 (HPRD) [PMID 11260258]; TP53 (BioGRID) [PMID 15867353]; TRIM67 (BioGRID) [PMID 36215168]; TRRAP (BioGRID) [PMID 35271311]; TSC1 (BioGRID) [PMID 15342917]; TSC2 (BioGRID/HPRD) [PMID 15342917, 15757502]; TTK (IntAct/BioGRID) [PMID 21900206]; TUBB3 (BioGRID) [PMID 31678930]; UBE2T (BioGRID) [PMID 28162934]; UBR5 (BioGRID) [PMID 28559278]; USP9X (IntAct/BioGRID) [PMID 31980649]; VASP (IntAct) [PMID 21423205]; VCP (IntAct/BioGRID) [PMID 21900206]; VPS52 (BioGRID) [PMID 31678930]; WASHC4 (BioGRID) [PMID 36736316]; WHRN (BioGRID) [PMID 30726710]; YBX1 (BioGRID) [PMID 19036157]; YWHAB (IntAct/BioGRID/HPRD) [PMID 12618428, 36736316]; YWHAG (BioGRID) [PMID 36736316]; YWHAH (BioGRID) [PMID 36736316].
RPS6KA1 interacts with YWHAQ (BioGRID) [PMID 36736316]; ZRANB1 (BioGRID) [PMID 35944360].